Disease: gout
Species: Homo sapiens
Database: Alliance of Genome Resources disease annotations
Description: An arthritis that has material basis in uric acid crystal deposits located in joint.
Identifier: DOID:13189
Synonyms: articular gout; Gouts
Parent terms: is a purine-pyrimidine metabolic disorder; is a arthritis; is a Crystal Arthropathies
Child terms with annotated genes: autosomal dominant tubulointerstitial kidney disease 1 (1); HRPT-related hyperuricemia (1)
Evidence codes: IAGP association of genotype and phenotype; IEA electronic annotation; IEP expression pattern

Associated genes (13):
- A1CF (APOBEC1 complementation factor): implicated, IAGP PMID:28252667; IAGP PMID:28679452
- ABCG2 (ATP binding cassette subfamily G member 2 (JR blood group)): implicated, IAGP PMID:19506252; IAGP
- ADRB3 (adrenoceptor beta 3): implicated, IAGP PMID:21285172
- HP (haptoglobin): implicated, IAGP PMID:7281841
- IL33 (interleukin 33): marker, IEP PMID:30863362
- LPA (lipoprotein(a)): marker, IEP PMID:7702412
- MMP2 (matrix metallopeptidase 2): marker, IEP PMID:14687896
- MMP3 (matrix metallopeptidase 3): marker, IEP PMID:11796404
- MMP9 (matrix metallopeptidase 9): marker, IEP PMID:14687896
- PRPS1 (phosphoribosyl pyrophosphate synthetase 1): implicated, IAGP PMID:8253776
- SLC17A3 (solute carrier family 17 member 3): implicated, IAGP
- TRPA1 (transient receptor potential cation channel subfamily A member 1): implicated via orthology, IEA based on Trpa1 (Rno)
- UOX (urate oxidase (pseudogene)): implicated via orthology, IEA based on uox (Dre)

Further genes annotated to more specific terms (2):
UMOD, HPRT1
